N-glycan processing (GO:0006491)
Homo sapiens, miEAA, GO Annotations indirect mature

microRNAs (199):
hsa-miR-146b-5p hsa-miR-507 hsa-miR-6739-3p hsa-miR-3176 hsa-miR-6832-5p hsa-miR-4778-3p hsa-miR-17-5p hsa-miR-6856-5p hsa-miR-4715-3p hsa-miR-5584-5p hsa-miR-497-3p hsa-miR-1252-5p hsa-miR-4439 hsa-miR-5582-5p hsa-miR-7156-5p hsa-miR-3689d hsa-miR-564 hsa-miR-4423-3p hsa-miR-8485 hsa-miR-181b-5p hsa-miR-6869-5p hsa-miR-29a-5p hsa-miR-21-5p hsa-miR-378a-5p hsa-miR-455-3p
hsa-miR-3622a-5p hsa-miR-6847-5p hsa-miR-93-5p hsa-miR-520g-3p hsa-miR-548t-5p hsa-miR-3916 hsa-miR-219b-5p hsa-miR-23b-3p hsa-miR-557 hsa-miR-146b-3p hsa-miR-4709-3p hsa-miR-142-3p hsa-miR-324-5p hsa-miR-2682-3p hsa-miR-1296-5p hsa-miR-149-5p hsa-miR-146a-5p hsa-miR-3125 hsa-miR-6499-3p hsa-miR-6816-3p hsa-miR-943 hsa-miR-4524a-3p hsa-miR-3680-3p hsa-miR-4659b-5p hsa-miR-216b-3p
hsa-miR-136-5p hsa-miR-6807-5p hsa-miR-1245a hsa-miR-6769b-5p hsa-miR-181a-5p hsa-miR-6131 hsa-miR-1257 hsa-miR-487a-5p hsa-miR-15b-5p hsa-miR-548az-5p hsa-miR-376a-2-5p hsa-miR-20a-5p hsa-miR-192-5p hsa-miR-181c-5p hsa-miR-4273 hsa-miR-6758-5p hsa-miR-515-5p hsa-miR-3922-3p hsa-miR-15a-5p hsa-miR-26a-5p hsa-miR-4662a-5p hsa-miR-3136-5p hsa-miR-342-3p hsa-miR-541-5p hsa-miR-595
hsa-miR-129-5p hsa-miR-32-5p hsa-miR-6769a-5p hsa-miR-6513-3p hsa-miR-4521 hsa-miR-203a-5p hsa-miR-135a-5p hsa-miR-34a-5p hsa-miR-4487 hsa-miR-6781-3p hsa-miR-6840-3p hsa-miR-4659a-5p hsa-miR-6892-3p hsa-miR-3663-3p hsa-miR-6516-5p hsa-miR-6873-5p hsa-miR-8081 hsa-miR-376a-5p hsa-miR-26b-5p hsa-miR-3619-5p hsa-miR-450b-5p hsa-miR-6867-5p hsa-miR-640 hsa-miR-6871-5p hsa-miR-155-5p
hsa-miR-1277-5p hsa-miR-4677-5p hsa-miR-4257 hsa-miR-6775-3p hsa-miR-4776-3p hsa-miR-7847-3p hsa-miR-6880-5p hsa-miR-361-5p hsa-miR-615-3p hsa-miR-188-3p hsa-miR-6848-3p hsa-miR-496 hsa-miR-8079 hsa-miR-2276-5p hsa-miR-548u hsa-miR-1273c hsa-miR-8087 hsa-miR-6810-3p hsa-miR-552-3p hsa-miR-122-5p hsa-miR-6851-5p hsa-miR-3074-5p hsa-miR-3140-3p hsa-miR-377-5p hsa-miR-5590-5p
hsa-miR-125b-5p hsa-miR-195-5p hsa-miR-4465 hsa-miR-4722-3p hsa-miR-8055 hsa-miR-4668-3p hsa-miR-532-5p hsa-miR-629-3p hsa-miR-4455 hsa-miR-6864-3p hsa-miR-4469 hsa-miR-7160-3p hsa-miR-665 hsa-miR-1297 hsa-miR-107 hsa-miR-3132 hsa-miR-6821-3p hsa-miR-664a-3p hsa-miR-6752-3p hsa-miR-4633-5p hsa-miR-5011-5p hsa-miR-520h hsa-miR-4662a-3p hsa-miR-330-5p hsa-miR-190a-3p
hsa-miR-487b-5p hsa-miR-222-3p hsa-miR-1-3p hsa-miR-6790-3p hsa-miR-6843-3p hsa-miR-320a-3p hsa-miR-215-5p hsa-miR-6813-3p hsa-miR-93-3p hsa-miR-642a-5p hsa-miR-29b-2-5p hsa-miR-5701 hsa-miR-197-5p hsa-miR-6859-5p hsa-miR-92a-3p hsa-miR-30a-5p hsa-miR-1224-3p hsa-miR-3672 hsa-miR-3147 hsa-miR-4425 hsa-miR-4262 hsa-miR-324-3p hsa-miR-484 hsa-miR-1291 hsa-miR-335-5p
hsa-miR-3976 hsa-miR-5697 hsa-miR-519e-5p hsa-miR-4286 hsa-miR-6124 hsa-miR-7153-5p hsa-miR-6134 hsa-miR-181d-5p hsa-miR-6727-3p hsa-miR-4755-3p hsa-miR-454-3p hsa-miR-124-3p hsa-miR-130b-3p hsa-miR-576-3p hsa-miR-3663-5p hsa-miR-16-5p hsa-miR-6086 hsa-miR-6885-3p hsa-miR-7152-5p hsa-miR-409-3p hsa-miR-92b-3p hsa-miR-3163 hsa-miR-7161-5p hsa-miR-6801-3p
